Flavobacteriaceae sp. genome_bin_11: curated Gene Ontology annotations
Source: UniProt-GOA
Evidence codes: EXP inferred from experiment

diguanylate cyclase activity (molecular function, GO:0052621)
- cdnE (c-di-GMP synthase): enables, EXP PMID:32877915
